Organism: Homo sapiens
Source: Probes & Drugs

Targets (6):
- HPGD (15-hydroxyprostaglandin dehydrogenase): biochemical pActivity 4.45
- NPSR1 (neuropeptide S receptor 1): biochemical pActivity 4.8
- ALDH1A1 (aldehyde dehydrogenase 1 family member A1): biochemical pActivity 4.5
- KDM4E (lysine demethylase 4E): biochemical pActivity 4.55
- ELANE (elastase, neutrophil expressed): biochemical pActivity 5.75
- LEF: biochemical pActivity 4.9

Compound: PD128060
